GO term: endoplasmic reticulum membrane fusion
Species: Drosophila melanogaster
Database: Gene Ontology annotations
Description: The joining of 2 or more lipid bilayer membranes that surround the endoplasmic reticulum.
Identifier: GO:0016320
Synonyms: ER membrane fusion
Parent terms: is a endoplasmic reticulum organization; is a endoplasmic reticulum membrane organization; is a organelle membrane fusion
Aspect: biological process
Evidence codes: IDA direct assay; IGI genetic interaction; IMP mutant phenotype; ISS sequence or structural similarity

Genes annotated directly (3):
- atl (atlastin): involved in, IDA PMID:19633650; IMP PMID:19633650; IDA (part of endoplasmic reticulum tubular network membrane organization) PMID:25407413; IGI with Rtnl1 PMID:31757972
- Sec20 (Secretory 20): involved in, ISS
- TER94 (Transitional endoplasmic reticulum 94): involved in, ISS PMID:10656772
